Organism: Xenopus tropicalis
Source: Gene Ontology annotations
Aspect: molecular function
Evidence codes: IBA biological aspect of ancestor

Genes annotated directly (1):
- naa10 (N(alpha)-acetyltransferase 10, NatA catalytic subunit): enables, IBA

GO term: protein-N-terminal-glutamate acetyltransferase activity
Catalysis of the reaction: acetyl-CoA + N-terminal L-glutamate in peptide = CoA + N-acetyl-L-glutamate-peptide.
Identifier: GO:1990190
Synonyms: peptide-glutamate-alpha-N-acetyltransferase activity; protein-N-terminal-glutamate-alpha-N-acetyltransferase activity
Parent terms: is a protein-N-terminal amino-acid acetyltransferase activity
